Organism: Caenorhabditis elegans
Source: Gene Ontology annotations
Aspect: cellular component
Evidence codes: IEA electronic annotation

Genes annotated directly (1):
- gop-3 (SAM50-like protein gop-3): located in, IEA

Further genes annotated to more specific terms (52):
- acl-3 (Tafazzin family protein)
- amx-2 (monoamine oxidase)
- anc-1 (Calponin-homology (CH) domain-containing protein;KASH domain-containing protein;Nuclear anchorage protein 1)
- C09B8.4 (Transmembrane protein 53)
- ced-9 (Apoptosis regulator ced-9)
- cisd-1 (CDGSH iron-sulfur domain-containing protein 2 homologue;Iron-binding zinc finger CDGSH type domain-containing protein)
- dct-1 (NIP3 homolog)
- drp-1 (Dynamin-1-like protein drp-1)
- F11C1.7 (Mitochondrial fission factor)
- F32B4.2 (Peroxisome biogenesis protein 3-2-like)
- F43E2.11 (Peptidylprolyl isomerase)
- F49E10.4 (Mitochondria-eating protein)
- fis-1 (FIS1-related protein fis-1)
- fis-2 (FIS1-related protein fis-2)
- fndc-1 (FUN14 domain-containing protein fndc-1)
- fzo-1 (Transmembrane GTPase fzo-1)
- hxk-1 (Phosphotransferase)
- hxk-2 (Phosphotransferase)
- hxk-3 (Phosphotransferase)
- K05C4.7 (Armadillo repeat-containing protein 1)
- kmo-1 (Kynurenine 3-monooxygenase)
- kmo-2 (FAD-binding domain-containing protein)
- lgg-1 (Protein lgg-1)
- mff-1 (Mitochondrial fission factor)
- mff-2 (Mitochondrial fission factor)
- miga-1 (MItoGuArdin homolog)
- miro-1 (Mitochondrial Rho GTPase 1)
- moma-1 (MICOS complex subunit MIC27)
- mspn-1 (Mitochondrial sorting homolog)
- mtch-1 (Mitochondrial carrier)
- mtx-1 (Metaxin-1 homolog)
- mtx-2 (Metaxin-2 homolog)
- pde-2 (putative 3',5'-cyclic phosphodiesterase pde-2)
- pdr-1 (E3 ubiquitin-protein ligase parkin;RBR-type E3 ubiquitin transferase;Ubiquitin-like domain-containing protein)
- pgam-5 (Serine/threonine-protein phosphatase Pgam5, mitochondrial)
- pifk-1B (Phosphatidylinositol 4-kinase beta)
- sel-1 (S5 DRBM domain-containing protein)
- slc-25A46 (Solute carrier family 25 member 46)
- spd-3 (Spindle defective protein 3)
- T10B11.5 (DUF1273 family protein)
- tomm-20 (Mitochondrial import receptor subunit TOM20 homolog)
- tomm-22 (Mitochondrial import receptor subunit TOM22 homolog)
- tomm-40 (Mitochondrial import receptor subunit TOM40 homolog)
- tomm-7 (Mitochondrial import receptor subunit TOM7 homolog)
- tomm-70 (Mitochondrial import receptor subunit tomm-70)
- tspo-1 (TspO/MBR family protein)
- unc-83 (KASH domain-containing protein;Nuclear migration protein unc-83)
- vdac-1 (putative voltage-dependent anion-selective channel)
- vps-13A (Vacuolar protein sorting-associated protein 13)
- vps-13D (Ricin B-type lectin domain-containing protein)
- vps-34 (Phosphatidylinositol 3-kinase catalytic subunit type 3)
- W08F4.3 (Sigma non-opioid intracellular receptor 1)

GO term: outer membrane
The external membrane of Gram-negative bacteria or certain organelles such as mitochondria and chloroplasts; freely permeable to most ions and metabolites.
Identifier: GO:0019867
Parent terms: is a membrane
Child terms with annotated genes: organelle outer membrane (53)
